Transcription factor: ZNF22 (zinc finger protein 22)
Species: Homo sapiens
Database: ChEA3 tissue library, urinary
Content: genes co-expressed with the factor in samples of this tissue

Co-expressed genes (300):
MED4, MRPS31, SEPTIN7, PRKRA, GPX7, TMEM98, PABPC5, CWC15, TMSB15A, EID1, BEX1, RAMAC, DPH3, OSTC, ATXN7L3B, LRRC75A, PTMA, RBP1, TMEM18, LSM1, POLR1H, C11orf58, HMGB1, ZNF32, ZCCHC17,
CADM1, HMGB1P5, ZNF232, NDN, UBE2E3, RPL13P12, MYL6B, SMIM10L1, PSMA2, HOXA10, NBDY, NREP, CFDP1, TCEAL7, TERF2IP, IK, GABPB1, EXTL2, STMN1, CFAP20, ARMH4, RPL13, HOXA9, SMARCE1, COX16,
DNAAF2, TXNL1, RSL24D1, TAF7, CNTN4, PSMD7, DKKL1, CRISPLD1, PRTFDC1, PTN, HOXA7, PIGBOS1, MRPS9, CIBAR1, SNRPB2, RBM8A, EIF3M, CCDC25, EIF1B, ARL3, RP11-572P18.1, DUT, RWDD1, DPY30, RPL7,
MNAT1, YAE1, PNOC, SPCS2, FAM110B, UBE2L3, RPS27A, TMEM128, SIAH1, AASDHPPT, SVBP, TCEAL2, RP11-834C11.7, TMEM216, ING3, ST13, FRG1HP, TCEAL5, LARP7, SARNP, RPL17, EAPP, ZNF830, IFTAP, COX7A2L,
PPIL4, MDP1, PIP4P2, TMA7, FOXS1, ANKRD36BP1, SYF2, MRPS18C, RP1-152L7.5, SINHCAF, NGDN, RPL17-C18orf32, AC007906.1, GPN1, HIKESHI, RPP38, MAGEH1, SNCAIP, MRPL50, TOMM5, ZNF322, COMMD2, CTC-359D24.3, RPS23, ZDHHC4,
IGBP1, ATP6V1G1, GNG2, TMEM167A, LAMP5, CWC27, RPL35A, FERMT2, FAM161B, USP10, NIFK, MESD, RPL15, RAB34, ATE1OSP, RNF2, CBY1, MAP9, SNX6, HMGN3, RPL21P18, RSPO3, C6orf118, EIF3F, GPC3,
RNF7, COMMD6, DGUOK, GABARAP, MAGEL2, MPHOSPH10, SELENOH, SRSF12, FGF10, PAIP2, DGKK, LRRC4C, DHX29, DDAH2, ZNF663P, LRRC17, IWS1, GCSH, SMARCA1, CTB-1048E9.7, HAS2, RPL32P29, RTF1, MRPL32, ARL2BP,
KCNJ3, MCMDC2, B3GALT1, GPR162, TATDN1, ARL14EP, KIF27, RPS14, C22orf31, GTF2A2, RPS17P14, KCNE5, RCN1P2, KCTD14, PLAC9, CAAP1, CAMLG, LYPD1, TOPORS, RBFA, TMEM26, NDUFB6, RPL5, HPF1, NCALD,
PSMC6, MYG1, RP11-611L7.2, TCEAL3, SYT1, IFT52, MAGED2, C8orf89, NARS2, GCK, MEST, SRP14, PFDN4, PUS3, C14orf119, RAB11FIP2, TCL1B, NUFIP1, FXYD6, SMIM26, CFAP91, NKAIN3, RTRAF, DNAAF4, ARMCX1,
NUTF2, NKX6-2, CENPBD2P, DERL2, ZC2HC1A, DMAC1, ID3, ERCC8, TTLL1, NFYB, DCTN6, CCDC59, MFAP2, UBTD2, AC011043.1, SMIM15, TRIL, PRICKLE1, ZBED3, SLIRP, HOXB7, OCIAD1, NTAQ1, SNRPE, IL17B,
ETV1, MRPL36, FOXC2, SPIN2B, RBX1, EDNRA, RPL13A, POMP, RPS3A, LRRIQ1, RBFOX1, KCNJ2, MNS1, TMSB15B, TGIF2, THYN1, ZFP90, ZCCHC18, EXOSC8, LEMD1, DCP1A, RP3-522P13.1, NAP1L1, CEP57, BEX2,
PRR4, RP11-795F19.5, BBOF1, CCDC112, CBX1, NOL4L, SNAPC1, NAP1L3, H3-3A, SNRPF, CTD-2021K4.1, SUMO2, HSBP1, ENY2, UBE2V1, PPP4R2, SMAD1, BORCS7, FANCF, DYNLL1, SRA1, SLITRK4, RPL5P18, COL9A1, LL22NC03-80A10.6
